GO term: clathrin coat assembly
Species: Candida tropicalis MYA-3404
Database: Gene Ontology annotations
Description: The process that results in the assembly of clathrin triskelia into the ordered structure known as a clathrin cage.
Identifier: GO:0048268
Synonyms: clathrin cage assembly
Parent terms: is a protein-containing complex assembly
Aspect: biological process
Evidence codes: IEA electronic annotation

Genes annotated directly (1):
- CTRG_00088 (uncharacterized protein): acts upstream of or within, IEA
